# phosphatidylinositol 3-kinase complex, class IB

Organism: Rattus norvegicus
Source: Gene Ontology annotations
Aspect: cellular component
Evidence codes: IBA biological aspect of ancestor; IEA electronic annotation; ISO sequence orthology

A class I phosphatidylinositol 3-kinase complex that possesses 1-phosphatidylinositol-4-phosphate 3-kinase activity; comprises a catalytic class IB phosphoinositide 3-kinase (PI3K) subunit and an associated regulatory subunit that is larger than, and unrelated to, the p85 proteins present in class IA complexes. Class IB PI3Ks are stimulated by G-proteins and do not interact with the SH2-domain containing adaptors that bind to Class IA PI3Ks.

Genes annotated directly (4):
- Pik3ca (phosphatidylinositol-4,5-bisphosphate 3-kinase, catalytic subunit alpha): part of, IBA
- Pik3cg (phosphatidylinositol-4,5-bisphosphate 3-kinase, catalytic subunit gamma): part of, ISO
- Pik3r5 (phosphoinositide-3-kinase, regulatory subunit 5): part of, IEA; ISO
- Pik3r6 (phosphoinositide-3-kinase, regulatory subunit 6): part of, IEA; ISO

Identifier: GO:0005944
Synonyms: 1-phosphatidylinositol-4-phosphate 3-kinase, class IB complex; class IB PI3K complex; phosphoinositide 3-kinase complex, class IB
Parent terms: is a phosphatidylinositol 3-kinase complex, class I
